Organism: Homo sapiens
Source: Enrichr library Rare Diseases AutoRIF ARCHS4 Predictions
Set type: genes associated with a disease
Resource: https://amp.pharm.mssm.edu/geneshot/

Genes (200):
EMILIN1 BCAR1 ALDH4A1 NCOR2 AFF4 LZTS2 FGFRL1 PTK7 TEAD1 NFE2L1 DOCK1 PLXNB2 FAM120A TIMP2 SH3BP4 KIF13A ABL1 UBR4 GPC1 CYP4A11 SERPINH1 C4A C9 PAH CPB2
TRIP12 MOGS LOXL1 RCN3 IRS1 EXT2 MST1 CDC42EP1 ATP2A2 NID1 ANKRD52 UGT2B7 LAMB1 SPTBN1 POFUT2 LTBP2 CHPF NIBAN2 P4HA2 FTCD LOXL2 ADH1A LMO7 FGA C4BPA
RP5-966M1.6 ITGB5 MBL2 SEC61A1 CKAP4 GALNT2 SLC39A14 SLC12A4 MAT1A HEG1 C4B TAOK2 AFM PARVA MYO1C ITGB1 FLNB CYP2C9 PDGFRB EHD2 RRBP1 NFIC ITIH1 AOX1 C1R
RHBDF1 SURF4 INF2 TRAM2 MYL9 MYO1B KIF1C C8A PVR MPRIP TSPAN9 GNG12 DAG1 HPX NUCB1 CYP2E1 MGAT4B INPPL1 COL6A3 COL18A1 BCL9L SUPT6H SLC25A47 LAMC1 C3P1
ORM1 PXDN GAS6 SORBS3 SMTN SAA4 CLIC4 F9 AKT1 COL1A1 MLEC EIF4G1 SDF4 ARHGEF17 HDLBP PLG BLTP2 MYH9 CTNNA1 FKBP9 ADGRA2 C6 CTNND1 H6PD FGL1
LRP1 EVC SEC16B NDST1 GBF1 TMEM63B ARHGEF12 CDC42BPB CD151 ARHGAP35 BOK MRC2 YAP1 ORM2 FLNA FGB SERPINF1 SLC39A7 C8B SLC4A2 ZDHHC5 RAD23B CNOT12 FN1 EPHX1
MYOF ACTN1 ANO6 HPR NOMO1 ITIH4 TPM2 TNS3 SPARC COL6A2 ATRN KIRREL1 SH3PXD2A MAP4 FBN1 COL12A1 CYP2C8 SNX33 SYDE1 TRIO TNS2 CAVIN1 FSTL1 C1S SETD7
KANK2 CHPF2 NOTCH2 LAMA2 ZBTB47 PXDC1 RAB11FIP5 MXRA8 BMP1 NOP9 LRP5 ZC3H7B SHC1 EFEMP2 COL16A1 TLN1 LAMB2 VASN OSMR GANAB COL5A1 P4HB LMNA FKBP10 APOA5

Gene list: Nevo syndrome
